decreased cellular trehalose level during cellular response to salt stress
Schizosaccharomyces pombe, PomBase single-locus phenotype annotations

A cell phenotype observed in the vegetative growth phase of the life cycle in which the amount of trehalose measured in a cell is lower than normal when the cell is subject to salt stress.

Identifier: FYPO:0003459
Synonyms: decreased cellular trehalose level during vegetative growth and during cellular response to salt stress; decreased cellular trehalose level in response to salt stress; reduced cellular trehalose level during cellular response to salt stress
Parent terms: is a decreased cellular trehalose level

Genes whose perturbation gives this phenotype (1):
- sty1 (mitogen-activated protein kinase Sty1): sty1delta (deletion, Substance quantification) PMID:12855726
